# C-terminal protein amino acid modification (GO:0018410)

Organism: Caenorhabditis elegans
Source: WormEnrichr library GO Biological Process AutoRIF
Set type: genes linked to the term through PubMed papers that mention both

Genes (14):
atn-1, daf-2, eftu-2, hmr-1, kin-1, lgg-1, lgg-2, old-1, old-2, sdn-1, smo-1, tkr-2, tra-3, unc-15
